microRNA set: Dnaja4
Species: Mus musculus
Database: miEAA, miRTarBase mature

microRNAs (1):
- mmu-miR-181a-5p
